# WP_CELL_DIFFERENTIATION_INDEX

Organism: Homo sapiens
Source: MSigDB 2026.2.Hs, WikiPathways

Cell differentiation index

Members (21):
- TLX3 (T cell leukemia homeobox 3)
- STAT3 (signal transducer and activator of transcription 3)
- SRF (serum response factor)
- MIR221 (microRNA 221)
- MIR206 (microRNA 206)
- MIR155 (microRNA 155)
- MIR17 (microRNA 17)
- MIR20A (microRNA 20a)
- MIR26A1 (microRNA 26a-1)
- HDAC5 (histone deacetylase 5)
- MIR222 (microRNA 222)
- MIR223 (microRNA 223)
- MIR214 (microRNA 214)
- MIR133A2 (microRNA 133a-2)
- TLX2 (T cell leukemia homeobox 2)
- LEFTY2 (left-right determination factor 2)
- MIR133A1 (microRNA 133a-1)
- TLX1 (T cell leukemia homeobox 1)
- LEFTY1 (left-right determination factor 1)
- MIR145 (microRNA 145)
- MIR26A2 (microRNA 26a-2)

Exact source: WP2029
